# increased circulating corticosterone level

Organism: Mus musculus
Source: Mouse Genome Informatics, Mammalian Phenotype annotations of single-gene genotypes

greater than the normal blood amount of an adrenocortical steroid that induces glycogen deposition and regulates sodium conservation and potassium secretion

Genes whose perturbation gives this phenotype (50):
- Adcyap1 (adenylate cyclase activating polypeptide 1): Adcyap1<tm1Nms>/Adcyap1<tm1Nms> PMID:11579206
- Agtr2 (angiotensin II receptor, type 2): Agtr2<tm1Tin>/Y PMID:12218346; Agtr2<tm1Tin>/Agtr2<tm1Tin> PMID:12218346
- Apoe (apolipoprotein E): Apoe<tm1Unc>/Apoe<tm1Unc> PMID:15708438
- Armc5 (armadillo repeat containing 5): Armc5<tm1Stra>/Armc5<+> PMID:28911199
- Atp1a1 (ATPase, Na+/K+ transporting, alpha 1 polypeptide): Atp1a1<tm1Ling>/Atp1a1<+> PMID:17234593
- Cebpb (CCAAT/enhancer binding protein beta): Cebpb<tm1Vpo>/Cebpb<tm1Vpo> PMID:9916132
- Ciart (circadian associated repressor of transcription): Ciart<Gt(IST11761C7)Tigm>/Ciart<Gt(IST11761C7)Tigm> PMID:24736997
- Cnr1 (cannabinoid receptor 1): Cnr1<tm1Zim>/Cnr1<tm1Zim> PMID:18833324
- Cyp11b2 (cytochrome P450, family 11, subfamily b, polypeptide 2): Cyp11b2<tm1Hsk>/Cyp11b2<tm1Hsk> PMID:15731365
- Dbh (dopamine beta hydroxylase): Dbh<tm1Rpa>/Dbh<tm1Rpa> PMID:15724149; Dbh<tm1Rpa>/Dbh<tm1Rpa> PMID:12959968
- Dhcr7 (7-dehydrocholesterol reductase): Dhcr7<tm1Gst>/Dhcr7<tm1Gst> PMID:15005800
- Dlg4 (discs large MAGUK scaffold protein 4): Dlg4<tm2.1Grnt>/Dlg4<tm2.1Grnt> PMID:20952458
- Drd2 (dopamine receptor D2): Drd2<tm1Ebo>/Drd2<tm1Ebo> PMID:9717839
- Ghr (growth hormone receptor): Ghr<tm1Jjk>/Ghr<tm1Jjk> PMID:16174655; Ghr<tm1Jjk>/Ghr<tm1Jjk> PMID:11395925
- Grid2 (glutamate receptor, ionotropic, delta 2): Grid2<Lc>/Grid2<+> PMID:9387853
- Gtf2ird1 (general transcription factor II I repeat domain-containing 1): Gtf2ird1<tm1Hrd>/Gtf2ird1<tm1Hrd> PMID:22198572; Gtf2ird1<Tg(Alb1-Myc)166.8Sst>/Gtf2ird1<Tg(Alb1-Myc)166.8Sst> PMID:22652393
- Hint2 (histidine triad nucleotide binding protein 2): Hint2<tm1.1Geno>/Hint2<tm1.1Geno> PMID:22961760
- hipr: hipr/hipr PMID:22948668
- Hsd11b1 (hydroxysteroid 11-beta dehydrogenase 1): Hsd11b1<tm1a(KOMP)Wtsi>/Hsd11b1<tm1a(KOMP)Wtsi> PMID:24667799; Hsd11b1<tm1a(KOMP)Wtsi>/Hsd11b1<+> PMID:24667799
- htd: htd/htd
- Htr2c (5-hydroxytryptamine (serotonin) receptor 2C): Htr2c<tm1Arte>/Y PMID:25257581
- Lep (leptin): Lep<ob>/Lep<ob> PMID:10660043; Lep<ob>/Lep<ob> PMID:12000791
- Lepr (leptin receptor): Lepr<db>/Lepr<db> PMID:15070774
- Mchr1 (melanin-concentrating hormone receptor 1): Mchr1<tm1Sqn>/Mchr1<tm1Sqn> PMID:11867747
- Men1 (multiple endocrine neoplasia 1): Men1<tm1Rvt>/Men1<+> PMID:19620250
- Nlgn2 (neuroligin 2): Nlgn2<tm1.1Gchn>/Nlgn2<tm1.1Gchn> PMID:29859117
- Npy1r (neuropeptide Y receptor Y1): Npy1r<tm1Tped>/Npy1r<tm1Tped> PMID:14525913
- Npy5r (neuropeptide Y receptor Y5): Npy5r<tm1Rpa>/Npy5r<tm1Rpa> PMID:14525913
- Nr3c1 (nuclear receptor subfamily 3, group C, member 1): Nr3c1<tm3Gsc>/Nr3c1<tm3Gsc> PMID:9604929; Nr3c1<tm1Gsc>/Nr3c1<tm1Gsc> PMID:7628695; Nr3c1<Gt(ESKN92)Hgs>/Nr3c1<+> PMID:18697839; 1 more
- Pcmt1 (protein-L-isoaspartate (D-aspartate) O-methyltransferase 1): Pcmt1<tm1Shs>/Pcmt1<tm1Shs> PMID:9482793
- Pdyn (prodynorphin): Pdyn<tm1(cre)Czer>/Pdyn<tm1(cre)Czer> PMID:17456788
- Pitpna (phosphatidylinositol transfer protein, alpha): Pitpna<tm1Vab>/Pitpna<tm1Vab> PMID:12788952; Pitpna<Gt(OST1152)Lex>/Pitpna<Gt(OST1152)Lex> PMID:12788952
- Pla2g10 (phospholipase A2, group X): Pla2g10<tm1Itl>/Pla2g10<tm1Itl> PMID:20421306
- Plat (plasminogen activator, tissue): Plat<tm1Mlg>/Plat<tm1Mlg> PMID:12524546
- Pomc (pro-opiomelanocortin-alpha): Pomc<tm1Low>/Pomc<tm1Low> PMID:12834911
- Prlhr (prolactin releasing hormone receptor): Prlhr<tm1Dgen>/Prlhr<tm1Dgen> PMID:17904108
- Prop1 (paired like homeodomain factor 1): Prop1<tm1Sac>/Prop1<tm1Sac> PMID:15459176
- Rai1 (retinoic acid induced 1): Rai1<tm1Jrl>/Rai1<+> PMID:20663924
- Samd1 (sterile alpha motif domain containing 1): Samd1<tm1Pfi>/Samd1<+> PMID:36810619
- Scg5 (secretogranin V): Scg5<tm1Led>/Scg5<tm1Led> PMID:10089884
- Sst (somatostatin): Sst<tm1Ute>/Sst<tm1Ute> PMID:11430867
- Tgfb1 (transforming growth factor, beta 1): Tgfb1<tm1Mki>/Tgfb1<tm1Mki> PMID:23503843
- Tmem35a (transmembrane protein 35A): Tmem35a<tm1.1(KOMP)Vlcg>/Y PMID:27170659
- Traf3 (TNF receptor-associated factor 3): Traf3<tm1Bal>/Traf3<tm1Bal> PMID:8934568
- Ucn (urocortin): Ucn<tm1Abas>/Ucn<tm1Abas> PMID:17456638
- Ucn2 (urocortin 2): Ucn2<tm1Pbl>/Ucn2<tm1Pbl> PMID:16707802
- Vgf (VGF nerve growth factor inducible): Vgf<tm1Srjs>/Vgf<tm1Srjs> PMID:10433265
- Wfs1 (wolframin ER transmembrane glycoprotein): Wfs1<tm1Koks>/Wfs1<tm1Koks> PMID:19041897
- Whrn (whirlin): Whrn<wi>/Whrn<wi> PMID:5538400
- Zeb1 (zinc finger E-box binding homeobox 1): Zeb1<Tw>/Zeb1<+> PMID:21980308; Zeb1<tm1.1Ajg>/Zeb1<tm2.1Ajg> PMID:21980308

Identifier: MP:0001745
Synonyms: hypercorticosteronaemia; hypercorticosteronemia
Parent terms: is a increased circulating glucocorticoid level; is a abnormal circulating corticosterone level
